# PMC9552713-10930 2022 10081 MOESM2 ESM.xlsx-down PPI-node1

Organism: Homo sapiens
Source: Enrichr library Rummagene signatures
Set type: gene sets mined from supplementary tables of open-access papers
Resource: https://rummagene.com/

Labelled down (205):
ACADVL, ACAT1, ACO2, ACTB, ADH1A, ADH1B, ADH1C, AGER, AGTR1, ALCAM, ALDH1A1, ALDH2, ALDH3A1, ALDH6A1, AMT, ANG, AOX1, ARAF, ARFIP2, ARHGEF2, ATF6B, ATP2A1, ATP4A, ATP5PB, ATP5PO,
ATP6V1E1, BAD, BCL2, BIRC3, BNIP3, BTK, C6, C7, CA2, CA8, CASP3, CCL2, CCR3, CD19, CD3E, CD48, CD80, CHGA, CHGB, CHRFAM7A, CHRNA7, CKB, COX4I2, COX7C, COX8A,
CREB1, CSNK2A2, CTLA4, CYFIP2, CYP2C18, CYP2C19, CYP2C9, CYTH1, CYTH2, CYTIP, DCTN2, DHPS, DOCK2, DUSP4, ELL2, ELOA, FABP4, FKBP2, FKBP5, FLT1, FXYD2, G6PD, GABRA1, GABRB3, GADD45A,
GFAP, GNAT1, GNAT2, GNB3, GNG4, GOT1, GPD1L, GPT, GRK2, GSTA1, GSTA2, GSTA3, GSTA5, GTF2H1, HCLS1, HMGCL, HSPA13, HTT, ID1, ID3, IGLL1, IGLL5, IKBKE, IL10, IL2RB,
IRF4, ITPR1, JCHAIN, KCNMA1, KIT, KLF4, LCK, LGALS1, LGALS9, LGALS9B, LGALS9C, LGMN, LYZ, MAP3K5, MAPK3, MAPKAPK2, MAPT, MEF2C, MFAP1, MLLT3, MST1R, MTM1, MYL2, MYO5A, MYOC,
NCF1, NCF1B, NCF1C, NCF4, NCKAP1L, NEFL, NME1, NQO1, NR0B1, NR3C1, NR3C2, NXF1, OTUD4, OXCT1, P4HB, PAFAH1B1, PCCA, PDK2, PDK4, PICALM, PIGR, PKIA, PLCG2, PLN, POU5F1,
POU5F1B, PRKACB, PRKAR2B, PRKCB, PRKCD, PRPF6, PTK2B, PTPRC, PTPRR, PUM2, RAB27A, RAB27B, RAB5A, RABGGTA, RAC2, REG1A, REG1B, RIPK1, RNASE1, ROR1, RPL37, SEC61B, SELENBP1, SGK1, SHMT1,
SLC9A1, SNAPC3, SNCA, SP1, SP110, SSR4, STAT1, SURF1, TAF1, TAF1L, TAGLN, TBXA2R, TCEAL1, TCF3, TERF1, TLE4, TLE5, TRADD, TSC22D3, TSPO, USP11, VAV1, WWOX, WWP2, XBP1,
XPA, YWHAZ, ZFP36L1, ZMYND8, ZNF592

Study: PMC9552713
